Organism: Homo sapiens
Source: Enrichr library Rummagene transcription factors
Set type: gene sets mined from supplementary tables of open-access papers
Resource: https://rummagene.com/

Genes (91):
ACVR2B AMOTL1 APCDD1 ASXL1 BMP4 BMP7 BMPR1A BRINP1 CDC73 CDH2 CER1 CITED2 DAB2IP DACT1 DAPK3 DCHS1 DDIT4 DDX3X DRAXIN ECT2 EFNB1 EFNB2 EPHA2 EPHA4 EPHB3
ETV5 EXT1 FERMT2 FGF2 FGFR2 FGFR3 FGFR4 FOXH1 FRZB FZD2 FZD5 FZD7 GPC3 GPC4 GRB10 HTRA1 ID1 ID2 IER2 IGFBP2 IGFBP5 INKA1 INSR LRP4 MAP1B
MDFI MED12 MEGF8 NEFL NEFM NGF NRP2 PLP1 PLXND1 PTCH1 RARA RARG ROR2 RYK SALL4 SEMA3A SEMA4A SEMA4C SEMA5B SEMA6A SEMA6C SFRP5 SGK1 SNPH SOX8
SPIN1 SRGAP2 TGFBR1 TLE1 TMED2 TMEM64 TNIK TPBGL TRIM71 TRPC6 VGF VWC2 WNT5B XPO1 ZHX2 ZNRF3

Gene set: PMC5682285-41467 2017 1744 MOESM10 ESM.xlsx-H9 KD-Supplementary Data 7 qPCR Analysis In Independent hESC Lines And iPSCs Of Potential CSDE1-regulated Transcripts AR
Study: PMC5682285
